# blood circulation

Organism: Sus scrofa
Source: Gene Ontology annotations
Aspect: biological process
Evidence codes: IBA biological aspect of ancestor; IEA electronic annotation

The flow of blood through the body of an animal, enabling the transport of nutrients to the tissues and the removal of waste products.

Genes annotated directly (1):
- F5 (coagulation factor V): involved in, IBA

Genes annotated directly: involved in, IEA (5):
ATP1A2, EDNRA, EDNRB, NPR2, UTS2R

Further genes annotated to more specific terms (160):
P2RY2, KCNMA1, RYR2, OR51E2, SCN4B, PRKAA1, SCN2B, NPPB, KCNH2, AGTR2, ADRA2B, KNG1, KLK1, ACE, SOD1, CARTPT, RANGRF, KCNQ1, ACE2, NOS1, GSK3A, BDKRB2, FGG, ADORA2B, CASQ2,
KCNE4, BMPR2, DRD1, AGTR1, MYL9, QRFP, ADRA2C, RAMP2, TGFB1, GNA11, AVPR1B, EMILIN1, MYL3, F2RL1, DDAH1, SLIT2, HTR7, MYL4, CORIN, VEGFA, KCNK3, KCNJ5, P2RX4, SGCZ, ADIPOQ,
SGCD, AGT, PDE3A, HRH2, ADRA1B, MYH7, TNNC1, TPM1, GATA6, TJP1, CACNA1C, BCR, APOE, ANK2, CACNA2D1, ADCY6, LOC100515049, UTS2B, HTR1D, ANPEP, ITGB1, HRH1, ECE1, GPR4, KCNE1,
WNK4, WNK1, BMP6, PDE2A, MYLK, PLVAP, RNLS, KCNE2, FERMT2, GCLC, INS, KCNJ8, OLR1, FBN1, TRPV4, LRP5, KCNJ2, TNNT2, ZDHHC21, NPPA, ADM2, DOCK5, ADORA1, ADRA1A, HTR1B,
TAC3, FGD4, GRK2, EDN3, PTPRJ, GLP1R, GNA12, GCH1, SCN3B, EDN1, ADRB2, AGTRAP, ADM, HTR2B, ATP2B1, F2R, ADRB1, GNA13, ENPEP, NPR1, ACTC1, NMU, PKP2, ADM5, LNPEP,
TRDN, AVPR2, TBXA2R, SVEP1, DRD5, P00752, TNNI3, ATP1B1, RGS2, ADRA2A, GPR37L1, AVP, OXTR, TJP3, AVPR1A, SLC2A5, EDN2, DLL1, NPFF, REN, SCN1B, MYL7, CTNNBIP1, CSRP3, CALHM5,
ID2, ADRA1D, NOS3, ADRB3, UTS2, ATP6AP2, KCNE5, NOS2, CDK5RAP1, HTR1A

Identifier: GO:0008015
Parent terms: is a circulatory system process
Child terms with annotated genes: regulation of blood pressure (73); regulation of vascular permeability (21); heart contraction (39); blood vessel diameter maintenance (61)
